Organism: Homo sapiens
Source: GenCC gene-disease validity submissions

Genes (1):
- WDR81 (WD repeat domain 81): strong (autosomal recessive, PanelApp Australia) PMID:21885617 PMID:28556411

Disease: hydrocephalus, congenital, 3, with brain anomalies
Identifier: MONDO:0054794
